Organism: Homo sapiens
Source: Probes & Drugs

Targets (4):
- KMT2A (lysine methyltransferase 2A): biochemical pActivity 5.15
- MEN1 (menin 1): biochemical pActivity 5.15
- SKA: biochemical pActivity 5.94
- RORC (RAR related orphan receptor C): biochemical pActivity 5.62

Compound: PD230356
